Abnormal mastoid morphology
Homo sapiens, Human Phenotype Ontology gene annotations

An abnormality of the mastoid process, which is the conical prominence projecting from the undersurface of the mastoid portion of the temporal bone.

Identifier: HP:0000264
Synonyms: Abnormality of mastoid process of temporal bone; Abnormality of the mastoid
Parent terms: is a Abnormal skull morphology
Child terms with annotated genes: Mastoiditis (10); Delayed pneumatization of the mastoid process (2); Advanced pneumatization of the mastoid process (1)

Genes with this phenotype in their diseases (1):
- DLX3 (distal-less homeobox 3): Tricho-dento-osseous syndrome (ORPHA:3352, frequent); tricho-dento-osseous syndrome (OMIM:190320)

Further genes annotated to more specific terms (13):
ANKH, CDH11, CTSK, DOCK11, IRF4, ITPR3, MALT1, NBN, PAX1, RAG1, RAG2, SLC39A14, TPP2
